Set: antibiotic
Species: Homo sapiens
Database: Harmonizome dataset GeneRIF Biological Term Annotations
Set type: biological term
Association: gene-biological term associations from literature-supported statements describing functions of genes
Measurement: association by literature curation

Genes (18):
CALCA, CRP, CXCL8, DCD, DEFB104A, DEFB104B, IRAK4, ITGAL, ITGAM, ITGAX, KLK3, LTF, MUC6, NOD2, PANX1, TAS2R42, TFF2, TLR4
